# exocytic insertion of neurotransmitter receptor to postsynaptic membrane

Organism: Gallus gallus
Source: Gene Ontology annotations
Aspect: biological process
Evidence codes: IBA biological aspect of ancestor; IEA electronic annotation

The exocytic fusion of neurotransmitter receptor containing vesicles with the postsynaptic membrane resulting in the integration of NT receptors, enabling them to participate in neurotransmitter reception. This process includes tethering and docking steps that prepare vesicles for fusion.

Genes annotated directly (2):
- STX3 (syntaxin 3): involved in, IBA
- EXOC4 (exocyst complex component 4): involved in, IEA

Identifier: GO:0098967
Parent terms: is a exocytosis; is a regulation of postsynaptic membrane neurotransmitter receptor levels; part of neurotransmitter receptor transport to postsynaptic membrane
